# CCCCUGG

Organism: Rattus norvegicus
Source: miEAA, miRBase Seed family mature

microRNAs (1):
rno-miR-331-3p
